Organism: Sus scrofa
Source: Gene Ontology annotations
Aspect: cellular component
Evidence codes: IEA electronic annotation; ISS sequence or structural similarity

Genes annotated directly (3):
- EPRS1 (glutamyl-prolyl-tRNA synthetase 1): part of, IEA
- GAPDH (glyceraldehyde-3-phosphate dehydrogenase): part of, ISS; IEA
- RPL13A (ribosomal protein L13a): part of, IEA; ISS

GO term: GAIT complex
A protein complex which mediates interferon-gamma-induced transcript-selective translation inhibition in inflammation processes. The complex binds to stem loop-containing GAIT elements in the 3'-UTR of diverse inflammatory mRNAs and suppresses their translation by blocking the recruitment of the 43S ribosomal complex to m7G cap-bound eIF4G. In humans it includes RPL13A, EPRS, SYNCRIP and GAPDH; mouse complexes lack SYNCRIP.
Identifier: GO:0097452
Synonyms: gamma interferon-activated inhibitor of translation complex; IFN-gamma-activated inhibitor of translation complex
Parent terms: is a protein-containing complex
